Organism: Sus scrofa
Source: Gene Ontology annotations
Aspect: biological process
Evidence codes: IEA electronic annotation

Genes annotated directly (1):
- GBP1 (guanylate binding protein 1): involved in, IEA

Further genes annotated to more specific terms (49):
RRAGC SH3BP4 SQSTM1 MON1B IGF2R VPS37A MON2 VPS4A VPS54 CD81 LAMTOR5 AP3D1 VPS8 RTN4 VPS41 VPS53 MFSD1 GNPTAB SNX16 VPS28 GGA3 SCARB2 HSPA8 ATP13A2 LAPTM5
MON1A CLU GCC2 SZT2 GLMP VPS25 LAMP2 RRAGA SNF8 STAM NEDD4 M6PR VPS36 PTPN23 SH3GLB1 ZFYVE16 PIK3R4 VPS37D VPS37C LMBRD1 AP4M1 KICS2 VPS37B KPTN

GO term: protein localization to vacuole
A process in which a protein is transported to, or maintained at, a location in a vacuole.
Identifier: GO:0072665
Synonyms: protein localisation to vacuole
Parent terms: is a protein localization to organelle
Child terms with annotated genes: protein targeting to vacuole (29); protein transport to vacuole involved in ubiquitin-dependent protein catabolic process via the multivesicular body sorting pathway (6); protein localization to lysosome (31); protein localization to vacuolar membrane (1)
